Gene list: protein1
Species: Homo sapiens
Database: Harmonizome dataset GeneRIF Biological Term Annotations
Set type: biological term
Association: gene-biological term associations from literature-supported statements describing functions of genes
Measurement: association by literature curation

Genes (224):
ABCC1, ABCC2, ABCC3, ACO1, ADIPOQ, ADM, AHR, AKT1, AOC3, APC, APOA1, APP, AR, AREG, ARF1, ATF1, BATF, BMP1, BMP7, CACNA1A, CASR, CCAR1, CCL2, CCL3, CCL5,
CCN2, CCN4, CCND1, CCR2, CD14, CD40LG, CDH2, CDKN1B, CEBPB, CFH, CLDN1, COL7A1, COP1, CP, CRMP1, CSF1R, CTBP1, CTNNB1, CTSD, CUL4A, CX3CL1, CXCL1, CXCL8, CXCR4, CYBA,
CYP2J2, DAB2IP, DCANP1, DDB1, DDR1, DEFB4A, DET1, DMP1, DNM1L, DRD3, EDN1, EGFR, EGR1, EIF4G1, ENO1, EP300, ERBB2, ERBB3, ESR1, F10, F2R, F2RL1, FAS, FHL1, FMR1,
FOS, FOSB, FOXO1, FSHB, FTO, GBP1, GPRASP1, HFE, HIF1A, HIP1R, HLA-DRB1, HMGB1, HMOX1, HNRNPM, HPSE, HSPA4, HSPD1, HTT, ICAM1, IDO1, IFNG, IGF1, IGFBP1, IGFBP3, IL18,
IL1B, IL4, IL6, IL7, IRF3, IRS1, ITGB1, ITGB1BP1, IVL, JUN, JUND, KCTD10, KLF12, KNG1, KRIT1, LAMP1, LEF1, LEP, LRP1, LRRN1, MAP3K7, MAPK1, MAPK11, MAPK14, MAPK3,
MAPK8, MCL1, MIF, MIR155, MMP12, MMP13, MMP8, MRPS12, MUC16, MUC5AC, MYCN, MYD88, MYSM1, NAMPT, NELFB, NFE2L2, NFKB1, NFKBIA, NME1, NOD1, NOD2, NOTCH1, NR0B2, OCLN, OSBPL1A,
P2RX7, PA2G4, PABPC1, PGLYRP1, PI3, PIK3CG, PLVAP, PMP22, PODXL, PON1, PPARG, PPARGC1A, PRKACB, PROC, PSMC3, PTGIS, PTGS2, PTN, PTPN1, PTPRE, RABEP2, RAD51AP1, RANBP1, RBPJ, RBX1,
RIPK1, RNF34, RNF41, RPS6KA1, SELL, SERPINA3, SERPINB7, SFRP1, SFTPA1, SLC22A8, SLC2A4, SLC44A1, SLPI, SNAI2, SORL1, SOST, SP1, SPEG, SREBF1, SRXN1, STAT5A, STAT5B, STIP1, STOM, STOML1,
SUSD6, TGFB1, THBS1, TJP1, TNFAIP1, TNFAIP3, TNFRSF1B, TNFSF14, TNFSF15, TRAF2, TRAP1, TRIM63, TTN, TUBA1B, TYMP, UCP1, VDR, VEGFA, VHL, WNT5A, XBP1, YAP1, YBX1, ZFP42
